# positive regulation of dense core granule biogenesis

Organism: Mus musculus
Source: Gene Ontology annotations
Aspect: biological process
Evidence codes: IDA direct assay; IMP mutant phenotype

Any process that activates or increases the frequency, rate or extent of dense core granule biogenesis.

Genes annotated directly (2):
- Chga (chromogranin A): involved in, IDA PMID:21436258
- Prkca (protein kinase C, alpha): involved in, IMP PMID:19147982

Identifier: GO:2000707
Parent terms: is a positive regulation of cellular component biogenesis; is a regulation of dense core granule biogenesis
Regulates: positively regulates dense core granule biogenesis
